# AP000692.9

Organism: Homo sapiens
Source: miEAA, NPInter mature

microRNAs (2):
hsa-miR-106a-3p, hsa-miR-431-5p
